CDC25C (Homo sapiens): relations recorded in MSigDB transcription factor motif sets

CDC25C has its expression controlled by FOXM1; FOXO4; LEF1.